Organism: Aspergillus nidulans FGSC A4
Source: Gene Ontology annotations
Aspect: molecular function
Evidence codes: IBA biological aspect of ancestor

Genes annotated directly (1):
- ANIA_06713 (DUF890 domain protein): enables, IBA

GO term: mRNA m(6)A methyltransferase activity
Catalysis of the reaction: an adenosine in mRNA + S-adenosyl-L-methionine = an N(6)-methyladenosine in mRNA + H+ + S-adenosyl-L-homocysteine. This activity is the methylation of adenines in mRNA with the consensus sequence RRACH, where R is a purine, and H is C, A, or U.
Identifier: GO:0001734
Synonyms: mRNA (N6-adenosine)-methyltransferase activity
Parent terms: is a mRNA methyltransferase activity
